Organism: Arabidopsis thaliana
Source: Gene Ontology annotations
Aspect: biological process
Evidence codes: IEA electronic annotation; IMP mutant phenotype

Genes annotated directly (7):
- CDC2 (cell division control 2): involved in, IMP PMID:24687979
- CDKB1;1 (cyclin-dependent kinase B1;1): involved in, IMP PMID:24123248
- CDKB1;2 (cyclin-dependent kinase B1;2): involved in, IMP PMID:24123248
- FLP (Duplicated homeodomain-like superfamily protein): involved in, IMP PMID:24123248; IEA
- MYB100 (myb domain protein 100): involved in, IEA
- MYB22 (myb domain protein 22): involved in, IEA
- MYB88 (myb domain protein 88): involved in, IMP PMID:24123248; IEA

Further genes annotated to more specific terms (1):
- RBR1 (retinoblastoma-related 1)

GO term: regulation of cell cycle G1/S phase transition
Any signaling pathway that modulates the activity of a cell cycle cyclin-dependent protein kinase to modulate the switch from G1 phase to S phase of the cell cycle.
Identifier: GO:1902806
Parent terms: is a regulation of cell cycle phase transition
Regulates: regulates cell cycle G1/S phase transition
Child terms with annotated genes: negative regulation of cell cycle G1/S phase transition (1); regulation of G1/S transition of mitotic cell cycle (1)
